Organism: Danio rerio
Source: FishEnrichr library GO Biological Process 2018
Set type: genes annotated to a Gene Ontology biological process

Genes (10):
cysltr1 gcga gcgb gna13a gna13b gnat1 gnat2 gpr101 lgr6 pth2ra

Gene list: gnai2a
